# Microtia, second degree

Organism: Homo sapiens
Source: Human Phenotype Ontology gene annotations

Median longitudinal length of the ear more than two standard deviations below the mean in the presence of some, but not all, parts of the normal ear.

Genes with this phenotype in their diseases (2):
- B3GLCT (beta 3-glucosyltransferase): Peters plus syndrome (ORPHA:709, frequent); Peters plus syndrome (OMIM:261540, 21/49)
- FOXI3 (forkhead box I3): craniofacial microsomia 2 (OMIM:620444, 1/10)

Identifier: HP:0008569
Parent terms: is a Microtia
